Organism: Drosophila melanogaster
Source: TFLink, small-scale evidence

Targets (1):
- ftz-f1 (ftz transcription factor 1): electrophoretic mobility shift assay [REDfly]; chromatin immunoprecipitation assay,electrophoretic mobility shift assay [GTRD,REDfly]; PMID 17923694, 20965965, 27924024

Transcription factor: Blimp-1
